# LATE ENDOSOME LUMEN

Organism: Homo sapiens
Source: Enrichr library COMPARTMENTS Curated 2025
Set type: proteins located in a subcellular compartment
Resource: https://compartments.jensenlab.org/Search

Genes (9):
CTSH, IL12A, IL12B, NAPSA, PGA3, PGA4, PGA5, SFTPB, SFTPC
